# maintenance of meiotic sister chromatid cohesion

Organism: Caenorhabditis elegans
Source: Gene Ontology annotations
Aspect: biological process
Evidence codes: IMP mutant phenotype

The process in which the association between sister chromatids of a replicated chromosome is maintained as chromosomes condense, attach to the spindle in a bipolar orientation, and congress to the metaphase plate during a meiotic cell cycle.

Genes annotated directly (3):
- ify-1 (Securin-like protein): involved in, IMP PMID:12498686
- lab-1 (Long arms of the bivalent protein 1): involved in, IMP PMID:22927794
- sep-1 (Separin homolog sep-1): involved in, IMP PMID:12498686

Complexes and other annotated entities (1):
- Separase-Securin complex: involved in, IMP PMID:12498686

Identifier: GO:0034090
Parent terms: is a maintenance of sister chromatid cohesion; part of meiotic sister chromatid cohesion
